# ABBV-318

Organism: Homo sapiens
Source: Probes & Drugs

Targets (6):
- KCNH2 (potassium voltage-gated channel subfamily H member 2): biochemical pActivity 4.59
- SCN10A (sodium voltage-gated channel alpha subunit 10): inhibitor; biochemical pActivity 5.42; cellular pActivity 5.42
- SCN5A (sodium voltage-gated channel alpha subunit 5): cellular pActivity 4.48
- SCN7A (sodium voltage-gated channel alpha subunit 7): biochemical pActivity 5.55; cellular pActivity 5.73
- SCN8A (sodium voltage-gated channel alpha subunit 8): biochemical pActivity 5.32
- SCN9A (sodium voltage-gated channel alpha subunit 9): inhibitor; biochemical pActivity 5.55; cellular pActivity 5.53
